SB-747651A
Homo sapiens, DSigDB

Evidence: Therapeutic Target Database

Inhibitor (5):
AKT1, AKT2, RPS6KB1, ROCK1, AKT3
